C11orf58
Homo sapiens, miEAA, miRTarBase mature

microRNAs (46):
hsa-miR-103a-3p, hsa-miR-1183, hsa-miR-1273h-5p, hsa-miR-1278, hsa-miR-1293, hsa-miR-1322, hsa-miR-149-3p, hsa-miR-1911-5p, hsa-miR-30b-3p, hsa-miR-30c-1-3p, hsa-miR-30c-2-3p, hsa-miR-3122, hsa-miR-3165, hsa-miR-363-5p, hsa-miR-3689a-3p, hsa-miR-3689b-3p, hsa-miR-3689c, hsa-miR-3913-5p, hsa-miR-4483, hsa-miR-450a-1-3p, hsa-miR-4517, hsa-miR-4728-5p, hsa-miR-4742-3p, hsa-miR-4761-5p, hsa-miR-4768-3p,
hsa-miR-488-3p, hsa-miR-504-5p, hsa-miR-5583-3p, hsa-miR-5681a, hsa-miR-6730-5p, hsa-miR-6745, hsa-miR-6748-5p, hsa-miR-6756-5p, hsa-miR-6766-5p, hsa-miR-6769a-5p, hsa-miR-6769b-5p, hsa-miR-6779-5p, hsa-miR-6780a-5p, hsa-miR-6785-5p, hsa-miR-6788-5p, hsa-miR-6799-5p, hsa-miR-6869-5p, hsa-miR-6883-5p, hsa-miR-7106-5p, hsa-miR-769-3p, hsa-miR-887-5p
